# PHF8 (PHD finger protein 8)

Organism: Homo sapiens
Source: TFLink, small-scale evidence

Targets (1):
- CDC20 (cell division cycle 20): chromatin immunoprecipitation assay, inferred by curator [GTRD, ReMap, TRRUST]; PMID 23979597, 29087512, 29126285, 27924024
